Relations of Homo sapiens CRELD2 in MSigDB transcription factor motif sets, through Pathway Commons

CRELD2 has its expression controlled by NKX2-1; SP1; YY1.